Structure: ABplaapaa
Species: Caenorhabditis elegans
Database: Alliance of Genome Resources curated wild-type expression
Description: embryonic cell
Identifier: WBbt:0005866
Parent terms: is a embryonic cell

Genes expressed here (6):
- cnd-1 (Neurogenic differentiation factor 1): (Nematoda Life Stage, in situ reporter) PMID:18587405
- egl-18 (Putative transcription factor egl-18): (Nematoda Life Stage, in situ reporter) PMID:11532911
- elt-6 (Transcription factor elt-6): (Nematoda Life Stage, in situ reporter) PMID:11532911
- hlh-2 (Helix-loop-helix protein hlh-2): (Nematoda Life Stage, immunohistochemistry) PMID:9187144
- pes-1 (Forkhead box protein pes-1): (Nematoda Life Stage, in situ reporter) PMID:8162851
- ten-1 (EGF-like domain-containing protein;Teneurin-1;Tox-GHH domain-containing protein): (Nematoda Life Stage, in situ reporter) PMID:15936327
